GO term: positive regulation of calcium ion import
Species: Homo sapiens
Database: Gene Ontology annotations
Description: Any process that increases the rate, frequency, or extent of the directed movement of calcium ions into a cell or organelle.
Identifier: GO:0090280
Parent terms: is a positive regulation of calcium ion transport; is a regulation of calcium ion import
Regulates: positively regulates calcium ion import
Child terms with annotated genes: positive regulation of calcium ion import across plasma membrane (10)
Aspect: biological process
Evidence codes: IBA biological aspect of ancestor; IDA direct assay; IEA electronic annotation; ISS sequence or structural similarity; TAS traceable author statement

Genes annotated directly (7):
- PDGFRB (platelet derived growth factor receptor beta): involved in, ISS; IEA
- PDGFB (platelet derived growth factor subunit B): involved in, IDA PMID:19019919
- CCL2 (C-C motif chemokine ligand 2): involved in, IDA PMID:10925302
- CXCL12 (C-X-C motif chemokine ligand 12): involved in, TAS PMID:10925302; IEA
- CCL3 (C-C motif chemokine ligand 3): involved in, TAS PMID:10925302
- LGALS3 (galectin 3): involved in, IDA (occurs in mononuclear leukocyte; occurs in monocyte) PMID:10925302; IBA
- STC1 (stanniocalcin 1): involved in, IDA PMID:17032941

Genes annotated directly: involved in, IEA (6):
TRPV2, CASR, TRPV3, UCN, GCG, ISL1

Further genes annotated to more specific terms (10):
- PPP3R1 (protein phosphatase 3 regulatory subunit B, alpha)
- MS4A1 (membrane spanning 4-domains A1)
- PPP3CB (protein phosphatase 3 catalytic subunit beta)
- PPP3CA (protein phosphatase 3 catalytic subunit alpha)
- P2RX1 (purinergic receptor P2X 1)
- PPP3R2 (protein phosphatase 3 regulatory subunit B, beta)
- PPP3CC (protein phosphatase 3 catalytic subunit gamma)
- AKAP5 (A-kinase anchoring protein 5)
- GRM6 (glutamate metabotropic receptor 6)
- P2RX5 (purinergic receptor P2X 5)
